developmental and epileptic encephalopathy 60
Rattus norvegicus, Alliance of Genome Resources disease annotations

A developmental and epileptic encephalopathy characterized by onset of infantile spasms, seizures, or myoclonus in the first months of life, hypsarrhythmia on EEG, and severe global developmental delay that has material basis in homozygous or compound heterozygous mutation in the CNPY3 gene on chromosome 6p.

Identifier: DOID:0080432
Synonyms: DEE60; early infantile epileptic encephalopathy 60; EIEE60
Parent terms: is a early infantile epileptic encephalopathy; is a autosomal recessive disease; is a developmental and epileptic encephalopathy
Evidence codes: IEA electronic annotation

Associated genes (1):
- Cnpy3 (canopy FGF signaling regulator 3): implicated via orthology, IEA based on CNPY3 (Hsa)
